GATA1 megakaryocyte mm9
Mus musculus, Enrichr library ENCODE TF ChIP-seq 2015

Set type: target genes near binding peaks of a transcription factor in ChIP experiments
Resource: http://genome.ucsc.edu/ENCODE/downloads.html

Genes (715):
1700008J07Rik, 1700030A11Rik, 1700034J05Rik, 1700088E04Rik, 1700120C14Rik, 2010204K13Rik, 2010320M18Rik, 2700054A10Rik, 3110070M22Rik, 4732416N19Rik, 4921536K21Rik, 4930413G21Rik, 4930579G24Rik, 4930581F22Rik, 4933438K21Rik, 5031425E22Rik, 5033403H07Rik, 5033406O09Rik, 6430562O15Rik, 9230112J17Rik, 9430038I01Rik, A630066F11Rik, AA543186, Abhd2, Abhd4,
Abhd8, Abl1, Ache, Aco2, Acod1, Actn3, Adamts12, Adat3, Adcy6, Adgrd1, Adgrf2, Adm2, Aen, Aftph, Agfg2, Agpat5, Ahctf1, Ahsa1, AI316807, AI847159, Aldh3a2, Aldh9a1, Aldoa, Alg2, Amd1,
Amd2, Ang, Ankmy2, Ankrd61, Ap1m1, Ap4m1, Ap5s1, Arf5, Por, Arl4a, Arl6ip1, Arl9, Arnt, Arpc4, Arrb1, Arrb2, Art4, Arv1, Asb1, Asl, Atf6, Atg4d, Atp5mf, Atp6v1f, Axin1,
B9d2, Babam2, BC002163, BC003965, BC117090, Bclaf1, Brms1l, Bsg, Btnl2, Bzw2, C3ar1, C920006O11Rik, Cables2, Cacna1c, Calm2, Camkmt, Capzb, Carf, Casp2, Cat, Cbfa2t3, Ccar2, Ccdc174, Ccdc191, Ccl21b,
Ccng2, Cd244a, Cd274, Cdc42ep2, Cdca2, Cdca3, Cdk14, Cdk15, Cdk19, Ceacam1, Ceacam2, Cenpo, Cflar, Chek2, Cipc, Ciz1, Clcn4, Clec4e, Cltc, Cmas, Cmtm6, Cnot3, Coa5, Commd9, Cops2,
Cox15, Cox7a1, Cpox, Cracr2a, Crlf3, Cryba4, Csk, Ctla2a, Ctla2b, Cul3, Cutc, Daam1, Dad1, Dapk3, Dazap1, Ddias, Ddit3, Ddx19a, Ddx23, Ddx24, Ddx39b, Ddx41, Ddx56, Defa26, Defb12,
Dennd2c, Depdc1b, Desi1, Dgat1, Dhrs3, Diaph3, Disc1, Dmap1, Dnaaf19, Dnaja1, Dnaja3, Dnajb6, Dnpep, Dock8, Dohh, Dok2, Dok3, Dtwd2, Dusp18, Dusp2, Dusp3, Duxf4, Dynlt2b, E130112N10Rik, E230016M11Rik,
E330033B04Rik, Eaf1, Ecm1, Eftud2, Eif1, Eif2ak1, Eloa, Elovl1, Eng, Enkur, Enpp5, Epb41, Epor, Ergic2, Etfb, Etfdh, Etohd2, F10, F2rl2, F2rl3, Fadd, Fam216a, Fam227b, Fam72a, Farsa,
Fbxl19, Fbxo11, Fbxo42, Fcer2a, Fermt3, Ffar1, Fgd4, Fiz1, Fli1, Flt3l, Fpgs, Ftl1, Gabarap, Gadd45a, Galk2, Gamt, Gas2l1, Gbx2, Gcc1, Gdpd1, Ggct, Ggt5, Glo1, Glrx5, Gm10494,
Gm10640, Gm11346, Gm11696, Gm15441, Gm19705, Gm38404, Gm4013, Gm4532, Gm5113, Gm5129, Gm5424, Gm6634, Gmps, Gna13, Got1, Gp1ba, Gp5, Gp6, Gp9, Gpn3, Gpr146, Gpr15lg, Gpx4, Gramd1c, Grin1,
Grin2d, Grk6, Gse1, Gsk3a, Gsta13, Gsta5, Gt(ROSA)26Sor, H1f1, H2-T24, H2ac15, H2ac23, H2bc15, H2bc23, H2bc24, H3c1, H4c1, H4c16, H4c17, H4c18, H60b, Hacd4, Hacl2, Havcr2, Hbp1, Hes7,
Hhex, HIST1H2AP, Hmbox1, Hmbs, Hnrnpab, Hnrnph3, Hnrnpl, Hpf1, Hscb, Hspa9, Hyou1, Hypk, I830077J02Rik, Icam2, Ifngr2, Ift20, Ift46, Il12a, Il1bos, Impdh2, Inafm1, Incenp, Inf2, Ing1, Inka1,
Ino80c, Insig1, Ints2, Ints9, Irak4, Irf9, Isca1, Isca2, Itga2b, Itgal, Itgb2, Izumo1, Jaml, Jun, Kcnab3, Kcnk6, Kctd20, Kctd9, Rbp2, Kel, Khk, Kif2c, Klhl6, Kmt2e, Kntc1,
Kpna1, Kri1, Krtap10-20, Krtap10-31, Lactb2, Laptm4a, Lcmt1, Lgals3bp, Lilrb4a, Lilrb4b, Lonp2, Lpin2, Lrrc66, Lrrc8d, Lrwd1, Lsm4, Ltc4s, Ly6g6f, Lyl1, Lysmd1, Malat1, Man1b1, Manbal, Map3k2, Mapk14,
Mapk8ip2, Matcap1, Mbd1, Mbd6, Mcat, Mcm7, Mcph1, Mcrs1, Mctp2, Mcur1, Med15, Med26, Mepce, Mettl14, Mettl6, Mfap3l, Mfsd2b, Micall2, Mir1894, Mir1955, Mir207, Mir223hg, Mir3069, Mir491, Mir876,
Mmab, Mon1b, Mphosph6, Mri1, Mrpl11, Mrpl34, Mrpl35, Mrpl36, Mrpl52, Mrps12, Mrps14, Mrps17, Mrps18b, Mt1, Muc13, Muc20, Muc6, Mvk, Myct1, Myo1c, Ncf1, Nckap1, Ndufs2, Ndufs5, Neat1,
Neurl3, Nfil3, Nfkbie, Nicn1, Ninj1, Nipa1, Nlk, Nlrp6, Nlrx1, Nono, Nop53, Npc2, Nrgn, Nrros, Nsmce1, Nt5dc1, Nt5dc3, Nt5m, Nucks1, Nudt18, Nup35, Nup85, Nxpe5, Odad4, Ogt,
Or2w3, Or2y11, Or52d1, Or6c2b, Ostc, Otud5, P2rx1, Paip1, Paqr7, Parail, Parp16, Pbld2, Pcdhgc4, Pcgf1, Pcmt1, Pdhb, Pear1, Pecam1, Pf4, Pfkfb2, Pgp, Phc2, Pheta2, Phf5a, Phykpl,
Pi4k2a, Pign, Pigv, Pik3r2, Pinlyp, Pip5k1a, Pithd1, Pitrm1, Pkd1l3, Pkig, Pla2g10, Pla2g10os, Pla2g2e, Plekha4, Plekhm1, Plekho2, Plscr2, Pnn, Polr2f, Pop7, Pou6f1, Ppif, Ppp1r10, Ppp1r12c, Ppp1r15a,
Pprc1, Prcp, Prepl, Prr13, Psat1, Psma6, Psmb2, Psmc6, Psmd9, Ptprc, Ptrhd1, Pttg1ip, Pus7l, Qpctl, Qrfpr, Qtrt2, R3hdm1, Rab11a, Rab21, Rab40c, Rab5a, Rab5c, Rabgef1, Rac2, Rack1,
Rad52, Rala, Ranbp10, Rasgef1c, Rbbp6, Rbks, Rbm27, Rbm39, Rbpms2, Rcc1l, Reep2, Relch, Rfesd, Rgs18, Rint1, Riok2, Ripk2, Rmdn3, Rn4.5s, Rn45s, Rnase4, Robo3, Rpl10, Rpl10a, Rpl4,
Rpl41, Rpl8, Rpp25, Rps11, Rps23rg1, Rps27, Rps27rt, Rps29, Rras, Rrp8, Rsrc2, Rsrp1, Runx3, Sacm1l, Samsn1, Sars2, Sbds, Scaf1, Scamp2, Scamp4, Scarna13, Scnm1, Scrn2, Sde2, Sec14l2,
Sec22c, Sec61b, Serinc4, Serpina3i, Serpinb2, Spic, Serpinc1, Setd5, Sh2b3, Sh3bgrl2, Shank3, Slamf1, Slc17a4, Slc20a2, Slc25a51, Slc2a3, Slc36a1os, Slc48a1, Slfn14, Slmap, Smg7, Smim11, Smim3, Smndc1, Snca,
Snhg10, Snhg12, Snora16a, Snora44, Snora61, Snora70, Snord104, Snord116l2, Snord16a, Snord35a, Snord35b, Snord96a, Snord99, Snrnp25, Snrpd2, Snw1, Spag9, Spata19, Spns2, Spns3, Spopl, Spta1, Spty2d1, Add1, Srebf2,
Srgap2, Srsf1, Srsf4, Sspn, St3gal4, St6galnac1, Stard4, Stk11, Stk17b, Stk25, Stk40, Stxbp2, Surf1, Surf2, Syne1, Taar1, Tada3, Taldo1, Tapbpl, Tatdn1, Tbc1d10b, Tbc1d15, Tcf3, Tecr, Tedc2,
Tex30, Thnsl1, Ticam1, Tmbim4, Tmbim6, Tmem167, Tmem170b, Tmem260, Tmem267, Tmem270, Tmem86b, Tmod3, Tmx1, Tmx4, Tnfaip1, Tnip1, Tnk2os, Top2a, Tph1, Tpm4, Traip, Treml2, Trim58, Trpc6, Trpm1,
Trpv3, Tsnaxip1, Tspan32, Tspoap1, Ttc13, Ttc32, Tubb4b, Txndc11, Tyw1, U2surp, U90926, Uba3, Uba7, Ube2o, Ube2q2, Unc13d, Unc50, Upf3b, Usf1, Usp5, Utp6, Utrn, Vipas39, Vkorc1, Vmn2r29,
Vps13a, Vps37b, Blm, Wdr12, Wdr13, Wdr73, Wfikkn2, Wsb1, Wwp2, Xrcc1, Rad51, Xrcc4, Xrcc6, Yipf6, Yju2, Ypel5, Zbtb7a, Zc3h10, Zc3h4, Zc3h6, Zcwpw1, Zdhhc24, Zfp146, Zfp207, Zfp236,
Zfp316, Zfp369, Zfp385a, Zfp426, Zfp524, Zfp553, Zfp706, Zfp763, Zfp869, Znhit2, Zpbp2, Zranb3, Sp2, Zwilch, Zwint
